Organism: Caenorhabditis elegans
Source: WormBase development annotations

Genes expressed at this stage: WBPaper00040986 (85):
alr-1 ama-1 attf-4 B0310.2 C25D7.10 C50F7.5 cdc-5L ceh-16 ceh-21 ceh-32 ceh-36 ceh-41 ceh-43 ceh-6 cep-1 cnd-1 dhhc-10 die-1 dpl-1 dpy-31 dsl-1 eef-1A.1 egl-27 egl-5 elt-1
elt-6 eor-1 F16B12.6 F21D5.9 fkh-4 gadr-1 ges-1 glp-1 hlh-1 hlh-16 hlh-26 hlh-3 hnd-1 lin-11 lin-26 lin-32 lin-39 lsy-27 mab-5 madf-10 mep-1 mir-57 mnm-2 moe-3 myrf-2
nfyb-1 nhr-171 nhr-2 nhr-23 nhr-25 nhr-49 nhr-67 nhr-68 nhr-69 nhr-79 pal-1 pax-3 pbrm-1 pgp-3 pha-4 pros-1 R144.3 rad-54.L2 rbm-26 saeg-2 sdz-28 sdz-38 sma-9 sup-37 swsn-7
T22C8.3 tbx-11 tbx-35 tbx-8 tbx-9 tlp-1 tps-2 unc-130 vab-7 zip-8

Life stage: 253 min post first-cleavage Ce
The time period encompassing the 253rd minute post first cleavage at 20 Centigrade with respect to Sulston's lineage tree.
Identifier: WBls:0000364
Parent terms: is a occurrent; is a C. elegans life stage occurring during gastrulation; part of gastrulating embryo Ce
